Organism: Homo sapiens
Source: Enrichr library Rare Diseases GeneRIF ARCHS4 Predictions
Set type: genes associated with a disease
Resource: https://www.ncbi.nlm.nih.gov/gene/about-generif

Genes (200):
ABHD12, ACAP3, ADAM15, AGAP3, AKT1, AKT1S1, ALDOC, ANAPC2, ANKRD52, AP1B1, AP3D1, APH1A, ARFGAP1, ATN1, ATP13A2, ATP6V0C, ATXN2L, ATXN7L3, BAG6, BAX, BCAR1, BCL9L, BTBD2, CA8, CANT1,
CAPN1, CAPN15, CAPNS1, CD151, CD81, CDC42BPB, CDIPT, CENPB, CEP170B, CHMP4B, CIC, CLCN7, CLPTM1, CLTB, CNOT12, CNOT3, CORO1B, CSNK1G2, CTDNEP1, CUEDC1, DAPK3, DCAF15, DGKZ, DNAJB2, DNAJC5,
DNM2, DVL1, DVL3, EPHB4, EPN1, ERF, FBRS, FBRSL1, FBXL19, GAA, GAK, GATAD2A, GIPC1, GIT1, GNB1, GNB2, GNG13, GRINA, GSK3A, HNRNPUL1, HOMER3, INF2, INPPL1, INTS1, IRAK1,
IRF2BP1, ISY1-RAB43, ITPK1, ITPR1, KDELR1, KIAA2013, KLC2, KLF16, LASP1, LMF2, LMNA, LRP10, LRP3, LZTS2, MAP2K2, MAPKAPK2, MBD3, MED25, MGAT1, MGAT4B, MGRN1, MINK1, MLLT1, MLLT6, MOGS,
MTA1, MTCH1, MVP, MXD4, NACC1, NCOR2, NECTIN2, NELFB, NEURL4, NHERF2, NOP53, NPEPL1, NUCB1, NUMA1, OGFR, PCNX3, PCP2, PCP4, PHRF1, PIP5K1C, PKD1, PKD1P1, PKN1, PLEKHM2, PLXNB2,
PNPLA6, PPDPF, PPP1R12C, PPP1R9B, PPP6R1, PRKCSH, PRR12, PRRC2A, PSMD3, PTOV1, PTPA, PTPN23, PVALB, RAB1B, RAB35, RAB5C, RANGAP1, REXO1, RING1, RNF187, RNH1, RP11-958N24.1, RPS6KA4, RUSF1, SART1,
SBF1, SCAF1, SCRIB, SDF4, SEC61A1, SELENON, SENP3, SEPTIN9, SF3A2, SH3BP5L, SH3GL1, SH3GLB2, SKI, SLC2A4RG, SLC39A13, SLC4A2, SMG5, SNRNP70, STRN4, SZRD1, TAOK2, TBC1D9B, TFE3, TLE5, TMEM129,
TMEM184B, TMEM250, TMEM259, TNRC18, TPD52L2, TRAF7, TRIM28, TSPAN4, U2AF2, UBE2M, UBTF, ULK1, UPF1, USF2, WDR81, WIZ, ZC3H7B, ZMIZ2, ZNF316, ZNF358, ZNF598, ZNF768, ZNF777, ZNF787, ZNF865

Gene list: Paraneoplastic cerebellar degeneration
